# PFAPA syndrome

Organism: Mus musculus
Source: Alliance of Genome Resources disease annotations
Evidence codes: IEA electronic annotation

An autoimmune disease that is characterized by recurrent febrile episodes associated with aphthous stomatitis, pharyngitis and cervical adenitis.

Associated genes (1):
- Nod2 (nucleotide-binding oligomerization domain containing 2): implicated via orthology, IEA based on NOD2 (Hsa)

Identifier: DOID:0081451
Synonyms: Marshall syndrome with periodic fever; periodic fever and aphthous stomatitis with pharyngitis and cervical adenitis; Periodic fever and aphthous stomatitis with pharyngitis and cervical adenitis syndrome; Periodic fever and aphthous stomatitis with pharyngitis and cervical lymphadenitis syndrome; periodic fever, aphthous stomatitis, pharyngitis and adenitis; periodic fever-aphtous stomatitis-pharyngitis-adenopathy syndrome
Parent terms: is a autoimmune disease; is a Fever; is a Hereditary Autoinflammatory Diseases
